Organism: Rattus norvegicus
Source: Rat Genome Database disease ontology annotations
Evidence codes: ISO sequence orthology

Genes annotated directly (3):
- Pax2 (paired box 2): ISO from OMIM; ISO from ClinVar PMID:1093271
- Col4a4 (collagen type IV alpha 4 chain): ISO from ClinVar PMID:21196518
- Jag1 (jagged canonical Notch ligand 1): ISO from ClinVar PMID:25741868

Disease: focal segmental glomerulosclerosis 7
A focal segmental glomerulosclerosis that has material basis in an autosomal dominant mutation of the PAX2 gene on chromosome 10q24.31.
Identifier: DOID:0111132
Synonyms: FSGS7
Parent terms: is a autosomal dominant disease; is a focal segmental glomerulosclerosis
